Organism: Mus musculus (genes given as human orthologs)
Source: Harmonizome dataset Allen Brain Atlas Adult Mouse Brain Tissue Gene Expression Profiles
Set type: tissue
Association: gene-tissue associations by differential expression of gene across tissues
Measurement: gene expression by in situ hybridization

High expression (355):
UBE2E1, ANGPT4, ACBD7, MRPL3, TRPV6, KLHL6, CCL1, LRRC61, CEP192, FAM3B, NETO2, ZNF558, ZNF426, CDC25C, OTOA, AP1S2, ZNF688, GXYLT1, PTRHD1, NUP35, CCDC17, RASEF, IBSP, SCARF2, RTKN2,
C8orf76, IKZF5, FAAP24, SLC2A2, DZIP3, PPIL4, DPEP3, VAMP4, AKAP7, SRPK3, TRIM21, SPECC1, FAM162B, PLSCR5, SETX, ASGR2, SPMIP5, ZNF692, EPHB1, TMEM39A, NPHS1, CEACAM19, MARCHF11, GKAP1, NPM3,
FBXL8, PLA2G4F, PLAC8L1, ANAPC13, USP35, TECR, GPATCH1, MECOM, PSMB9, MPL, OR56A4, SEMA4D, CACHD1, UBQLN2, CLDN7, LRRC3C, VAMP5, ZBTB7A, CDCA5, BPI, TTC21A, BNC2, BATF, TMEM121, ATF7,
TRIM6-TRIM34, PCDHB16, NFRKB, POFUT1, KAT8, GKN2, HPF1, GPRASP1, TSGA10, SLX4IP, GTPBP4, SNRPN, KLHL1, TCEANC2, WDR73, DDO, GABRG2, ZNF226, TRIM66, GZF1, ALDH1A3, SLC26A1, PCDHGA2, TAS2R4, VWA5B2,
MS4A5, GPATCH2, IL7, GPC5, ACRV1, MTHFS, TNFAIP8, CASP9, AHCTF1, SFRP4, MIOX, SIRAL2, MAB21L1, HSF4, SLC10A2, MED12L, VSIG10L, TRIM7, TMEM132C, MGRN1, IFNA4, TLCD2, TTC16, DISP1, C4orf46,
ORAI1, FAM120C, PLXNA1, KRT39, RASL12, L3MBTL4, CAPZA3, SEMA6A, SHROOM2, MID1, PLA2G12A, ONECUT1, C10orf53, TMEM177, DDX28, RWDD2A, SEMA7A, GABPA, SDAD1, IFNK, CDH24, GTPBP8, POLR3B, DNMT3L, KRT16,
TTLL10, OR10Q1, SLC12A5, IRX1, PIGH, EBI3, EXOC1, TTF2, ATP8A1, MIER1, TAF15, SPAG5, DNAJC27, KCNK5, SLC46A2, IL7R, SLC10A6, EMC10, SEMA3F, HERPUD1, NBAS, PAWR, NPAS1, CDKL1, PTPRM,
TTN, GABPB1, MCUB, TULP3, ZIC4, AGO3, ZIC5, HOXA9, ADAD1, TIPARP, TMEM170A, XRRA1, KHDRBS2, EFHC1, NUP214, BDP1, TUBAL3, NR0B2, ARNT, ARRB2, PTGS1, IL33, ZPBP, PIP5KL1, ANKK1,
SEMA3B, GCC1, LMF1, OPHN1, RRP15, RGS17, PCM1, CCDC97, UAP1L1, NIPBL, RNASE11, TRIM10, CLCN7, CD83, HJURP, CALCRL, PHYKPL, ZNF773, EMC8, CYP2J2, RGS9BP, BPIFB4, PLCXD3, KRT81, AIP,
PAIP1, DPY19L2, RAB28, PPP2R3A, TMEM154, DGCR2, ODAM, SMARCA2, CBFB, ATR, RBM34, PCSK6, UGT2A2, ALDOB, S100A13, MASTL, SLC17A6, FIBIN, PDK3, ZNF503, OGFOD1, CABCOCO1, PLCXD2, LILRB4, SNX30,
OR9Q1, ONECUT2, HMGCLL1, MIS18BP1, ZNF469, VAV2, ZBTB24, PDE3B, DOC2A, PRDM11, AXIN1, BBS9, DENND4B, NODAL, SP1, TCEAL7, IL23A, PROM1, PAQR6, NBR1, INPP5E, KIFC2, EPG5, SCAF11, ZNF689,
LYPD6B, TINF2, STYXL2, RRM1, WNT2, MICB, NR2F2, CCDC89, WNT3, ADH4, GABRB2, ERMARD, PYGM, KRT5, XPO6, CETN1, RP9, AMBN, CCL28, COL16A1, SLF1, MAPK8IP3, EPHB3, H2AZ1, FAM167A,
MEIOC, NEK3, BHMT2, ABCB4, COL18A1, MAD1L1, STRAP, PRIM1, SAFB, WDR35, YPEL5, HEATR5A, TFCP2L1, GALNTL5, OSGEP, DNAH12, DCAF11, HS6ST2, CYYR1, ICMT, CEP170, CNTLN, NOL7, DNHD1, NOVA1,
GATC, ZNF142, DOP1B, IRGC, GRM8, TEKT4, RBL2, POGLUT1, SUSD3, LINGO4, TFAP2D, DKK1, HGF, CHRAC1, PHC3, RPS8, AGR3, ZFHX3, MTMR2, LY6G6D, MFSD2A, DAND5, ACSF3, SLC30A5, LIN28B,
NAP1L5, ZNF182, FN3K, UNKL, PUM1

Low expression (302):
EFL1, FGD2, ATP6V0A4, F9, SOCS6, CAMK1G, CYP3A5, CHCHD6, VRK2, NT5DC2, RIN2, PPAT, ARHGAP25, GPN2, RFC4, RPA3, ARMC7, EXO5, TOMM6, CCHCR1, UQCRQ, VPS13C, DCXR, SEH1L, RBP4,
LARP1, STK4, BIK, RNF2, BHLHA15, CSTF2T, MORC1, PNPLA1, THOC1, RILPL2, CD5, NAB1, MTR, EGFL6, MMS22L, PPFIA2, FGL1, TOP3B, SEC31B, MCEE, ESM1, KRCC1, PROZ, MCHR1, CARM1,
HABP2, TMEM9B, IL1A, TSSK3, GBP4, SIRT5, ARHGAP22, COL5A2, H2BC7, FAP, MAGT1, PAN3, FHL2, MMP21, BRICD5, VPS16, TNNC1, ARF6, IL6R, MYH4, FEZF1, GRHL1, PDZRN3, NMT2, LCLAT1,
TCIM, RPS6KL1, RPAP2, SMOC2, RBP3, DAZ2, SLC68A1, KNG1, TGFBRAP1, SLC45A2, FLJ22184, CTSK, DPPA4, COMT, NXNL2, DUOXA1, TAF4B, RASGRP4, DNAJA4, DSCAM, CHAC2, SSU72, C1QTNF7, C11orf24, INMT,
KERA, EIF6, SLC46A3, SMYD4, DDIT4L, CREB1, SLC51B, NOP16, PRMT6, RNF167, EXOSC6, PGD, PHOSPHO2, ABHD5, C1orf54, TMEM196, NECAP2, LYRM2, ZMAT5, RNASEH2B, TWF2, IZUMO1, PARP14, YAP1, UEVLD,
MND1, ADGRA2, UGT1A3, RHEBL1, IKZF3, YAE1, IL18, VWA5B1, ZNF148, TNFRSF19, CORO1A, SDCBP2, CIAO3, GSTK1, SLAMF6, COX10, ZNF296, DTNA, HSD17B12, AMDHD2, NATD1, SEC16B, SLC35F6, TADA2A, NRAS,
ISLR, EMCN, ZSWIM1, BCDIN3D, FKTN, LANCL2, CISD3, DPYD, NCSTN, RBM4B, LPAR3, AP4M1, DDAH2, TMEM267, FBXO8, LPAR4, RAB3B, TMEM185B, PRSS23, RAB27A, TRPV4, ADH7, MSTN, HSD17B1, TCEAL5,
NTSR1, GBP7, GCK, LMO7, CINP, MGAT4A, ACVR2A, ADORA2A, MATN1, LYRM9, HSPB1, SULT1C2, UFSP1, SCARA5, SMIM8, GSTM4, C2, SLC39A2, OMA1, MMP19, PLA2G15, MTHFD1L, C19orf47, FGF3, TPP1,
SASH3, EGLN2, ZBED3, CDC34, SPACA1, CMPK1, RNPEPL1, CHTF18, PLEKHF1, PHF23, TMEM79, NAT8, UBXN2B, BCL7C, MESP1, RBM39, NFU1, CCNB1, SIM1, OPLAH, SNX11, CCDC54, COL7A1, KRT24, ZDHHC4,
RPL18A, CYP3A7, KRT7, POMGNT2, BCR, ERMAP, PRRX1, UBE2F, DLAT, LRRC58, LIPF, ZNF691, FBXO42, FGG, STC1, THOP1, CCR9, SPATA21, APPBP2, PCGF6, GCNT2, DCTPP1, ICAM2, TMEM114, TIPE1,
REXO2, RRP36, FABP6, HS1BP3, MTERF1, DPH7, RETREG1, TDO2, CSNK2A1, CLDN6, NABP2, B3GALNT1, SPTLC1, RAMP3, AVPR2, CSRNP2, DHX40, MYO1A, ARHGAP24, ANTXRL, EIF3B, SLC30A4, MTERF4, DUOXA2, CRTC2,
DYRK2, GBA2, FMO1, MS4A2, H1-2, PAFAH2, TSTD1, MMP12, CMTM8, COX7A1, KMT5C, C3orf70, PIERCE2, LTF, NR2F1, LRRC14, DPEP1, RUNDC1, ITGB3, ZDHHC18, ADI1, CIMAP1C, SPATA2L, SLC3A2, ANO2,
CIMIP4, OTOP3

Gene list: periventricular stratum of IC
